Organism: Macaca mulatta
Source: Gene Ontology annotations
Aspect: biological process
Evidence codes: IEA electronic annotation

Genes annotated directly (1):
- UCKL1 (uridine-cytidine kinase 1 like 1): involved in, IEA

Further genes annotated to more specific terms (7):
- UPP1 (uridine phosphorylase 1)
- TK1 (thymidine kinase 1)
- UCK2 (uridine-cytidine kinase 2)
- NME6 (NME/NM23 nucleoside diphosphate kinase 6)
- UCK1 (uridine-cytidine kinase 1)
- TPK1 (thiamin pyrophosphokinase 1)
- CDA (cytidine deaminase)

GO term: pyrimidine-containing compound salvage
Any process that generates a pyrimidine-containing compound, a nucleobase, nucleoside, nucleotide or nucleic acid that contains a pyrimidine base, from derivatives of them without de novo synthesis.
Identifier: GO:0008655
Parent terms: is a metabolic compound salvage; is a pyrimidine-containing compound biosynthetic process
Child terms with annotated genes: pyrimidine nucleotide salvage (7); thiamine salvage (1)
